Organism: Mus musculus
Source: miEAA, miRTarBase mature

microRNAs (7):
- mmu-miR-1298-5p
- mmu-miR-1969
- mmu-miR-342-3p
- mmu-miR-362-5p
- mmu-miR-377-3p
- mmu-miR-664-3p
- mmu-miR-7b-5p

microRNA set: Atl2
